# hsa-miR-4324

Organism: Homo sapiens
Source: Harmonizome dataset TargetScan Predicted Nonconserved microRNA Targets
Set type: microRNA
Association: target gene-microRNA associations predicted using nonconserved miRNA seed sequences
Measurement: association by computational motif search

Genes (406):
FAM169BP, CLEC2D, MEIOC, TMEM154, CTAGE9, NEU3, USP29, CHM, MROH9, CTAGE4, UBE3D, TXNL4A, CTAGE6, ANKRD36, SOX30, MTERF1, SLC25A43, TET2, ENDOV, ALDH18A1, TMEM107, PEX10, MCM6, PMAIP1, HCCS,
IFNG, DCAF4L1, SLFNL1, MILR1, ABCC5, NDE1, PPIA, DENND2D, ISY1, LEFTY1, RPS6KL1, SLAMF1, PRSS53, ZNF280D, LINC02906, SMOC1, CTSS, ATP10B, CLN5, NUDCD1, GP2, ZNF691, SIRAL1, H2BC18, HLA-DRB1,
RET, CLN6, ZBTB38, ZNF551, HLA-DRB3, KIF7, PBX2, ASCC3, GLCE, PLCXD1, HDX, ZFP3, PSG7, ABCC9, SIAE, MED22, C5orf46, TSEN34, SOX1, ABHD14B, PPARA, SLC27A4, MED26, MED8, ADA2,
TRPM8, RSKR, FUT1, ZSCAN2, MGST3, IL10RA, TEDC2, TPR, PLRG1, RPEL1, RANBP17, JMJD7, KRABD3, ABCG2, KRT79, FGD4, KRTAP1-3, LIF, TRAPPC1, GSKIP, PLEKHN1, RAB9B, ZCCHC3, ZBTB9, FMO2,
ASB2, ZNF236, IL25, MDFIC, EPHA8, CFD, CAMTA1, CAPN5, SUV39H2, ANGPTL2, AS3MT, ADIRF, YARS1, UGT3A1, LRP11, NUTM2G, ALOX15B, SLC2A1, SP100, CYS1, LRRN4CL, FBXO10, LIN28A, CHST14, PTPRO,
ZNF543, ERLIN2, FAM20A, ALOXE3, CDRT4, DDX60, ZC3H14, C6orf47, MOB3C, ZGLP1, MYO15A, RSAD1, RSAD2, SPATA6L, DCSTAMP, NXF1, ERMP1, ABCF1, TRA2B, ZNF397, PCDHB4, DYNAP, NXN, EIF2A, ME1,
CHCT1, THY1, HMGCL, SLC11A2, MAMDC4, PAPLN, WNT5B, THRB, ZBED4, DPH7, CD248, NTF3, FBXO48, ACO1, NFATC2IP, SH2D4A, FAHD1, WDCP, PIF1, C16orf82, NHLRC4, COX19, LCN10, NHERF2, MAP3K8,
NUMA1, SAA1, BEST3, KLF8, DHX37, ZNF266, DNMBP, ZNF701, CREG2, CDCA8, STEAP4, KLF16, PTGDR, EPOR, GLT1D1, SAPCD2, UVSSA, BCL2L11, SNX7, NEK10, SAA2, CRNN, WDR91, P2RY2, MBP,
CNOT7, PKP2, HAUS2, RSPO1, STXBP1, PACS1, ARHGAP32, ATP11AUN, CUL3, ZNF623, TRMT5, PCDH15, ERVFRD-1, GPRIN1, NUP98, TMEM164, MAPK13, ZXDC, UBOX5, LRATD1, GLYATL3, DIRC1, CLIC4, MCTP2, ARMC7,
BET1L, PHLDA3, UQCC6, ARL2BP, CFAP47, RSPH4A, LIMA1, SIGLEC8, TCERG1, SPATA31D4, MCM9, TMEM236, SFRP5, TOMM40L, NTSR1, PECAM1, SPATA31D3, EFR3B, FGB, CFAP69, HNF1A, EPHA2, GDF5, QTRT2, ZNF460,
GGCX, TRMT1L, GADL1, JMJD4, RNF26, REEP3, TNFRSF11B, TICAM2, CEP164, KCNJ13, ZNF530, THUMPD1, NETO2, CD46, SLC25A42, RNF168, KRT82, PCLAF, FOXO4, SERINC3, RARA, TAF11, TACR2, HNF1B, SLC8B1,
NDUFA2, SRD5A2, KCNH8, PML, TPO, ACTR10, EPB41L4A, TMED7-TICAM2, COIL, GPR173, CTNND1, GRAMD2B, RBBP9, NAA25, HS6ST3, COLEC10, CST9, GTF3C5, HNF4G, OLFML2A, UPK1B, LCP1, MOSPD2, SRD5A3, ANP32A,
TBX19, DMTF1, SNX21, GABBR2, CBR4, KRT13, SFT2D3, NHERF4, SIX1, SGSM2, MRS2, MUCL3, VPS13D, FIBP, VPS13A, DIP2A, PIGN, STAU2, PKP1, IL31, TIMM10B, SLC12A3, GSTM3, GNA15, SLC25A20,
MCOLN3, CYP27B1, WDR41, HSPB2, FSHB, TMEM132E, CXCR6, FCRL1, KBTBD3, IL36RN, DSTN, TXNDC15, CHRNA4, TLCD4, IPO9, KY, ABCA13, TRAPPC8, RASL12, MS4A6A, ERCC6L2, SELL, PSMD9, ZNF304, METTL21A,
RNF144B, FYTTD1, KCNJ10, IBA57, ODAPH, CDC23, CASP9, LINC03122, ZCCHC8, UBE2G2, SGPL1, BTN1A1, TYRP1, CRCP, C1QTNF1, TAPT1, LRAT, DIDO1, VAX1, XKRX, ANO6, ZKSCAN8, SLC66A1, RUFY3, UBIAD1,
F13A1, CEP68, IL1RAP, ADGRG7, RBM19, TYRO3, PLA2G12A, KLRC2, ERCC6, CYP39A1, DENND3, HAUS3, GEMIN2, SPRTN, AMIGO2, ZNF549, MPHOSPH9, BRWD3, C22orf39, RFC5, LINC02872, CASP6, ZNF365, GDI2, TMEM8B,
BDH1, FAM107B, RIC8B, SYT2, MRPL34, MAP1B

Link: http://www.targetscan.org/cgi-bin/targetscan/vert_70/targetscan.cgi?mirg=hsa-miR-4324
